CDX1 (caudal type homeobox 1)
Homo sapiens, ChEA3 tissue library, breast

Content: genes co-expressed with the factor in samples of this tissue

Co-expressed genes (300):
CTD-3051L14.13, TUBBP8, RP11-586K12.5, RP11-272J7.6, RP11-726G23.11, IGHV3-57, OR2T1, CSH1, AC006499.4, IGKV1OR2-3, HMGA1P7, OR51A9P, ECEL1P1, SNAI1P1, RP4-775D17.1, HMHB1, MAGEA7P, CRYGC, GAPDHP49, CSH2, RP11-485B17.9, RP4-659I19.1, APOL5, RP3-358H7.1, BPIFC,
FAM166AP9, RP11-745K9.2, RP11-282M16.1, NANOS2, DPP3P1, OR51A6P, TRAV22, ZYG11AP1, RP11-615J4.4, AC006499.5, TMEFF2, AC092570.3, RP11-537I16.2, RP11-145A3.4, CTB-60E11.12, OR51C4P, RP11-231P20.6, CTD-2183H9.7, ARF4P3, AC018880.1, RP11-944L7.6, KRT18P29, CTD-2224J9.7, AQP7P3, PGBDF,
MAGEB3, SERPINA13P, HAUS1P3, RPL35P9, IFIT1P1, CCND2P1, CT47A1, RP11-1315F8.2, STK31, SKOR1, AC006509.4, ZNF169, WFDC5, AVP, CELP, RP11-195F19.5, CCDC42, MTCO2P31, OR4F21, KRT18P15, RANP7, SMARCE1P2, AC009948.7, RP11-192I24.1, CH17-53B9.4,
RP11-364B14.3, CPA1, RABAC1, CTD-2299I21.1, FAM231C, RP3-431A14.4, RP11-14J7.7, PSAPL1, RP3-468B3.4, DRD5P1, RP11-63P12.2, WDR95P, RP11-72M10.5, BTF3L4P1, ST13P6, RP11-374I15.1, OR4K4P, RP11-326I11.1, ZNF534, DRD5, VN1R7P, RP11-598D12.4, RP11-460B17.1, AC009303.3, RP11-549A6.1,
FAM166AP2, TGFBR3L, SERPINA9, OR52J2P, CLDN24, CYP2C61P, AQP7P4, MEF2AP1, BTF3L4P4, AKNAD1, GOLGA8T, FERRY3, RPL14P5, OTUD7A, RP11-1006G14.5, TERF1P3, ANKRD62, RP11-323K10.1, TVP23BP1, AC019178.2, IGLV3-29, PRDX3P2, THAP2, DYNLL1P4, OR10G7,
DIPK1C, PRR23D1, TBC1D3P2, POM121L1P, RP11-157E21.2, PRR23D2, POM121L8P, FCHO1, OR5P4P, PPIAP10, RP11-529I21.2, RP11-244F12.1, GPR32P1, AC007016.3, AC013467.1, SETP21, CAMKMT, UNC119, CRP, RP11-864N7.1, RP13-565O16.2, MRTFA, IPMKP1, RP11-244E17.1, SLC2A6,
PLA2G2C, CTC-463N11.1, FAM90A13, KRTAP5-2, OR4A8, BRS3, ELK2AP, GNPATP, RP11-386I14.2, HNRNPA1P43, PEX12, KRT84, CNGA4, CLUHP4, RP11-454P7.3, TRBV4-2, OR5K1, RP11-424E7.3, RP11-421N10.1, FTLP12, RHO, RP11-1223D19.5, NHLH2, OXT, SIDT1,
C10orf71, AC009477.7, RP11-690I21.1, ELK2BP, HMGB3P10, HPCAL4, TMA16, PIK3IP1, ALK, OSM, KCNK17, HSPA8P20, PUDPP2, CTD-2008P7.6, RAB1C, MCCD1P1, AC004066.2, PLK5, AANAT, DHH, RP11-390M11.1, OPALIN, TRBV6-2, ANGPTL5, TRIM53BP,
RP11-320N7.1, RRN3P2, OR4D11, NAA16, RP11-266L9.3, TOR2A, LRRTM3, OXCT2P1, TRBV6-3, DNAH7, EEF1GP4, RP1-19N1.1, MMP21, RP11-567G24.1, OR10G4, SMIM43, ELOCP18, GML, AP000647.3, RP11-382D8.5, U66059.29, RP5-905H7.7, SLCO1A2, GPR84, PSG8,
LDLRAD2, NKX3-2, AC006033.22, RPS17P15, RP11-114H7.2, P2RX5, CT55, BCAP31P2, SH3RF3, EBLN1, AC009945.4, FP325317.1, HNRNPA1P66, RP11-350D23.4, OR52W1, RP11-64K10.1, CLXN, RP11-793L10.1, PSTPIP1, GALP, CYP26C1, IL17RA, CYP4F3, AC092646.1, AOX3P,
RP5-878I13.1, ICE2P2, POU5F1B, SH3D19, EI24P3, AIPL1, KLHDC8A, MMP20, SLC9C2, OR4C6, RP11-90H3.1, RP11-140C5.3, PRKACG, VSX2, STK10, OR8C1P, KIR2DP1, ARSLP1, OR4M1, TRIM54, ESRRAP1, RP11-744D14.1, AKAP1, NAA30, COL23A1,
KRTAP10-7, RP11-736N17.11, RPL23AP87, ESRRB, WNT1, TRIM43CP, CSTP2, RP11-24M17.5, GPR32, BCAN, CCDC120, RPL11P5, RP11-361M10.3, KB-1396H2.2, TAS1R1, UBE2S, ULK4, ASB9P1, RNF19BPX, SULT1A4, OR4A40P, FAM90A12, RP11-468O2.1, SP9, RP11-708J19.3
